absent incisors
Mus musculus, Mouse Genome Informatics, Mammalian Phenotype annotations of single-gene genotypes

absence of the pairs of long teeth that are the most anterior and prominent in the jaw

Identifier: MP:0000125
Synonyms: absence of incisors
Parent terms: is a decreased incisor number

Genes whose perturbation gives this phenotype (15):
- Acvr2a (activin receptor IIA): Acvr2a<tm1Zuk>/Acvr2a<tm1Zuk> PMID:7885474
- Csf1 (colony stimulating factor 1 (macrophage)): Csf1<op>/Csf1<op> PMID:1262696
- Eda (ectodysplasin-A): Eda<Ta>/Y PMID:5959976
- Edar (ectodysplasin-A receptor): Edar<dl>/Edar<dl> PMID:5361555; Edar<Dl-slk>/Edar<+> PMID:270322; Edar<Dl-slk>/Edar<Dl-slk> PMID:544312
- Fuz (fuzzy planar cell polarity protein): Fuz<Gt(OSTGST001398)Lex>/Fuz<Gt(OSTGST001398)Lex> PMID:21935430
- Inhba (inhibin beta-A): Inhba<tm1Zuk>/Inhba<tm1Zuk> PMID:7885473
- Lef1 (lymphoid enhancer binding factor 1): Lef1<tm1Rug>/Lef1<tm1Rug> PMID:7958926
- Msx1 (msh homeobox 1): Msx1<tm1Bero>/Msx1<tm1Bero> PMID:9256350
- Ostm1 (osteopetrosis associated transmembrane protein 1): Ostm1<gl>/Ostm1<om> PMID:23160729
- Pax9 (paired box 9): Pax9<tm1Rbal>/Pax9<tm1Rbal> PMID:9732271
- Satb2 (special AT-rich sequence binding protein 2): Satb2<tm1(cre)Vit>/Satb2<tm1(cre)Vit> PMID:16960803
- Src (src proto-oncogene, non-receptor tyrosine kinase): Src<tm1Sor>/Src<tm1Sor> PMID:1997203; Src<inl>/Src<inl> PMID:26464974
- Tnfrsf11a (tumor necrosis factor receptor superfamily, member 11a, NFKB activator): Tnfrsf11a<tm1.1Sral>/Tnfrsf11a<tm1.1Sral> PMID:33724536
- Traf6 (TNF receptor-associated factor 6): Traf6<tm1Mak>/Traf6<tm1Mak> PMID:10215628
- Vegfa (vascular endothelial growth factor A): Vegfa<tm1Pec>/Vegfa<tm1Pec> PMID:12539040
